GO Biological Process Annotations 2025
Organism: Homo sapiens
Source: Harmonizome
curated annotations of genes with biological processes

CCR7, FUT4, FUT7, WNK1 (lymphocyte migration into lymph node; The movement of a lymphocyte within the lymphatic system into a lymph node, and its subsequent positioning within defined functional compartments such as sites of cell activation by antigen. (Gene Ontology, GO_0097022))
PDCD4, RB1, TSKU (regulation of myofibroblast differentiation)
ATG4B (otolith mineralization completed early in development)
ABCB6 (heme B metabolic process)
NPC2 (regulation of isoprenoid metabolic process; Any process that modulates the frequency, rate or extent of the chemical reactions and pathways involving isoprenoids. (Gene Ontology, GO_0019747))
PPY, PRPS1L1 (urate biosynthetic process; The chemical reactions and pathways resulting in the formation of urate, the anion of uric acid, 2,6,8-trioxypurine. (Gene Ontology, GO_0034418))
CRB2, LHX1, MEGF8, UGDH (gastrulation with mouth forming second; A gastrulation process in which the initial invagination becomes the anus and the mouth forms second. (Gene Ontology, GO_0001702))
TRH (positive regulation of gamma-aminobutyric acid secretion; Any process that activates or increases the frequency, rate or extent of the regulated release of gamma-aminobutyric acid. (Gene Ontology, GO_0014054))
VSTM2A (regulation of white fat cell proliferation; Any process that modulates the frequency, rate or extent of white fat cell proliferation. (Gene Ontology, GO_0070350))
CLU, CX3CL1, TREM2 (microglial cell proliferation; The expansion of a microglial cell population by cell division. (Gene Ontology, GO_0061518))
NFIB (lung ciliated cell differentiation; The process in which a relatively unspecialized cell acquires specialized features of a lung ciliated cell. A lung ciliated cell is a specialized lung epithelial cell that contains a motile cilium for moving substances released from lung secretory cells. (Gene Ontology, GO_0061141))
CNBP (G-quadruplex DNA formation)
APOC2, ENPP7, PRKCD (positive regulation of phospholipid catabolic process; Any process that increases the rate, frequency, or extent of phospholipid catabolism, the chemical reactions and pathways resulting in the breakdown of phospholipids, any lipid containing phosphoric acid as a mono- or diester. (Gene Ontology, GO_0060697))
JAM2, MSN, RAC2, ZAP70 (lymphocyte aggregation; The adhesion of one lymphocyte to one or more other lymphocytes via adhesion molecules. (Gene Ontology, GO_0071593))
ZC3H12A, ZNF683 (cellular response to ionomycin)
ZNRF1, ZNRF2 (positive regulation of autophagosome-lysosome fusion)
PID1, VSTM2A (positive regulation of fat cell proliferation; Any process that activates or increases the rate or extent of fat cell proliferation. (Gene Ontology, GO_0070346))
VSIG2 (homoserine metabolic process; The chemical reactions and pathways involving homoserine, alpha-amino-gamma-hydroxybutyric acid, an intermediate in the biosynthesis of cystathionine, threonine and methionine. (Gene Ontology, GO_0009092))
PARK7 (guanine deglycation, methylglyoxal removal)
AMT, GCSH, GLDC (glycine decarboxylation via glycine cleavage system; The chemical reactions and pathways resulting in the breakdown of glycine by oxidative cleavage to carbon dioxide, ammonia, and a methylene group, mediated by enzymes of the glycine cleavage complex. (Gene Ontology, GO_0019464))
ANXA2, ATP6AP1, FOXP1, P2RX5 (osteoclast development; The process whose specific outcome is the progression of a osteoclast from its formation to the mature structure. Cell development does not include the steps involved in committing a cell to a specific fate. An osteoclast is a specialized phagocytic cell associated with the absorption and removal of the mineralized matrix of bone tissue. (Gene Ontology, GO_0036035))
BCL2 (negative regulation of cellular pH reduction; Any process that stops, prevents, or reduces the frequency, rate, or extent of a process that reduces the internal pH of a cell. (Gene Ontology, GO_0032848))
SLC17A3, SLC37A1, SLC37A2, SLC37A3, SLC37A4 (hexose phosphate transport; The directed movement of hexose phosphate into, out of or within a cell, or between cells, by means of some agent such as a transporter or pore. (Gene Ontology, GO_0015712))
APOE, FIS1, ITGAV, ITGB3, NR1H2, NR1H3 (negative regulation of lipid transport; Any process that stops, prevents, or reduces the frequency, rate or extent of the directed movement of lipids into, out of or within a cell, or between cells, by means of some agent such as a transporter or pore. (Gene Ontology, GO_0032369))
PNPLA3 (triglyceride acyl-chain remodeling; Remodeling the acyl chains of triacylglycerol, through sequential deacylation and re-acylation reactions, to generate triacylglycerol containing different types of fatty acid acyl chains. (Gene Ontology, GO_0036153))
RIMS2 (spontaneous neurotransmitter secretion)
DOCK7, FGF13, RAB10 (establishment of neuroblast polarity; The specification and formation of the apicobasal polarity of a neuroblast cell, a progenitor of the central nervous system. (Gene Ontology, GO_0045200))
SLC44A4, TMEM132E (neuromast hair cell development)
ALOX12, SIRT1, ZC3H12A (regulation of muscle cell apoptotic process; Any process that modulates the rate or frequency of muscle cell apoptotic process, a form of programmed cell death induced by external or internal signals that trigger the activity of proteolytic caspases whose actions dismantle a muscle cell and result in its death. (Gene Ontology, GO_0010660))
ADRA2A, ADRA2B, ADRA2C, NCOA3 (receptor transactivation; The process in which a receptor is activated by another receptor. Receptor transactivation can occur through different mechanisms and includes cross-talk between signaling pathways where one receptor activates a receptor for a different ligand, and also activation of subunits within a receptor oligomer. (Gene Ontology, GO_0035624))
